# positive regulation of actin filament bundle assembly

Organism: Gallus gallus
Source: Gene Ontology annotations
Aspect: biological process
Evidence codes: IBA biological aspect of ancestor; IEA electronic annotation; ISS sequence or structural similarity

Any process that activates or increases the frequency, rate or extent of the assembly of actin filament bundles.

Genes annotated directly (7):
- LIMA1 (LIM domain and actin binding 1): involved in, IEA
- PFN2 (profilin 2): involved in, IEA
- SWAP70 (switching B cell complex subunit SWAP70): involved in, IEA
- SYNPO (synaptopodin): involved in, IBA
- SYNPO2 (synaptopodin 2): involved in, IBA
- SYNPO2L (synaptopodin 2 like): involved in, IBA
- VIL1 (villin 1): involved in, IEA; ISS

Further genes annotated to more specific terms (32):
- ABL1 (ABL proto-oncogene 1, non-receptor tyrosine kinase)
- APOA1 (apolipoprotein AI)
- ARHGEF10 (Rho guanine nucleotide exchange factor 10)
- ARHGEF10L (Rho guanine nucleotide exchange factor 10 like)
- BAG4 (BAG cochaperone 4)
- CARMIL1 (capping protein regulator and myosin 1 linker 1)
- CCDC88A (coiled-coil domain containing 88A)
- CDC42 (cell division cycle 42)
- EPHA1 (EPH receptor A1)
- FERMT2 (fermitin family member 2)
- FHOD1 (formin homology 2 domain containing 1)
- FHOD3 (formin homology 2 domain containing 3)
- GPR65 (G protein-coupled receptor 65)
- ITGB1BP1 (integrin subunit beta 1 binding protein 1)
- LIMK1 (LIM domain kinase 1)
- MYOC (myocilin)
- NF2 (neurofibromin 2)
- NRP1 (neuropilin 1)
- PAK1 (p21 (RAC1) activated kinase 1)
- PFN3 (profilin 3)
- PPM1E (protein phosphatase, Mg2+/Mn2+ dependent 1E)
- PPM1F (protein phosphatase, Mg2+/Mn2+ dependent 1F)
- RAC1 (ras-related C3 botulinum toxin substrate 1 (rho family, small GTP binding protein Rac1))
- RAPGEF3 (Rap guanine nucleotide exchange factor 3)
- RGCC (regulator of cell cycle)
- RHOC (ras homolog family member C)
- ROCK2 (Rho associated coiled-coil containing protein kinase 2)
- SERPINF2 (serpin family F member 2)
- SH3PXD2B (SH3 and PX domains 2B)
- TESK1 (testis associated actin remodelling kinase 1)
- TGFB3 (transforming growth factor beta 3)
- TGFBR2 (transforming growth factor beta receptor 2)

Identifier: GO:0032233
Synonyms: up regulation of actin filament bundle formation; up-regulation of actin filament bundle formation; upregulation of actin filament bundle formation
Parent terms: is a regulation of actin filament bundle assembly; is a positive regulation of cellular component biogenesis; is a positive regulation of cytoskeleton organization; is a positive regulation of supramolecular fiber organization
Regulates: positively regulates actin filament bundle assembly
Child terms with annotated genes: positive regulation of stress fiber assembly (33)
